GO term: intramolecular lyase activity
Species: Nakaseomyces glabratus CBS 138
Database: Gene Ontology annotations
Description: The catalysis of certain rearrangements of a molecule to break or form a ring.
Identifier: GO:0016872
Parent terms: is a isomerase activity
Aspect: molecular function
Evidence codes: IEA electronic annotation

Genes annotated directly (1):
- CAGL0D02728g: enables, IEA
